# translation

Organism: Homo sapiens
Source: Harmonizome dataset GO Biological Process Annotations 2015
Set type: biological process

The cellular metabolic process in which a protein is formed, using the sequence of a mature mRNA molecule to specify the sequence of amino acids in a polypeptide chain. Translation is mediated by the ribosome, and begins with the formation of a ternary complex between aminoacylated initiator methionine tRNA, GTP, and initiation factor 2, which subsequently associates with the small subunit of the ribosome and an mRNA. Translation ends with the release of a polypeptide chain from the ribosome. (Gene Ontology, GO_0006412)

Genes (279):
ABCF1, AGO2, AKT1, ASMT, AURKAIP1, CHCHD1, COPS5, CPEB3, CYLD, DAP3, DARS1, DDOST, DHPS, EEF1A1, EEF1B2, EEF1D, EEF1G, EEF2, EGFR, EIF1AX, EIF2AK2, EIF2AK3, EIF2B1, EIF2B2, EIF2B3,
EIF2B4, EIF2B5, EIF2S1, EIF2S2, EIF2S3, EIF3A, EIF3B, EIF3C, EIF3D, EIF3E, EIF3F, EIF3G, EIF3H, EIF3I, EIF3J, EIF3K, EIF4A1, EIF4A2, EIF4B, EIF4E, EIF4EBP1, EIF4EBP2, EIF4G1, EIF4H, EIF5,
EIF5B, ETF1, FARSB, FTSJ1, GADD45GIP1, GATB, GATC, GCN1, GFM1, GFM2, GSPT2, GTF2H3, GUF1, HARS1, HARS2, HBS1L, IARS2, IGF2BP3, IGHMBP2, KGD4, METTL17, MRPL1, MRPL10, MRPL11, MRPL12,
MRPL13, MRPL14, MRPL15, MRPL16, MRPL17, MRPL18, MRPL19, MRPL2, MRPL20, MRPL21, MRPL22, MRPL23, MRPL24, MRPL27, MRPL28, MRPL3, MRPL30, MRPL32, MRPL33, MRPL34, MRPL35, MRPL36, MRPL37, MRPL38, MRPL39,
MRPL4, MRPL40, MRPL41, MRPL42, MRPL43, MRPL44, MRPL46, MRPL47, MRPL48, MRPL49, MRPL50, MRPL51, MRPL52, MRPL53, MRPL54, MRPL55, MRPL57, MRPL58, MRPL9, MRPS10, MRPS11, MRPS12, MRPS14, MRPS15, MRPS16,
MRPS17, MRPS18A, MRPS18B, MRPS18C, MRPS2, MRPS21, MRPS22, MRPS23, MRPS24, MRPS25, MRPS26, MRPS27, MRPS28, MRPS30, MRPS31, MRPS33, MRPS34, MRPS35, MRPS5, MRPS6, MRPS7, MRPS9, MRRF, MTFMT, MTIF2,
MTIF3, MTRF1L, NOA1, PABPC1, PABPC4, PDF, PTCD3, PTRH1, QRSL1, RARS2, RBM3, RMND1, RPL10, RPL10A, RPL10L, RPL11, RPL12, RPL13, RPL13A, RPL14, RPL15, RPL18, RPL18A, RPL19, RPL21,
RPL22, RPL22L1, RPL23, RPL23A, RPL24, RPL26, RPL26L1, RPL27, RPL27A, RPL28, RPL29, RPL3, RPL30, RPL31, RPL32, RPL34, RPL35, RPL35A, RPL36, RPL36A, RPL36AL, RPL37, RPL37A, RPL38, RPL39,
RPL39L, RPL3L, RPL4, RPL41, RPL5, RPL6, RPL7, RPL7A, RPL8, RPL9, RPLP0, RPLP1, RPLP2, RPN1, RPN2, RPS10, RPS11, RPS12, RPS13, RPS14, RPS15, RPS15A, RPS16, RPS17, RPS18,
RPS19, RPS2, RPS20, RPS21, RPS23, RPS24, RPS25, RPS27, RPS27A, RPS27L, RPS28, RPS29, RPS3, RPS3A, RPS4X, RPS4Y1, RPS4Y2, RPS5, RPS6, RPS6KB2, RPS7, RPS8, RPS9, RPSA, RRBP1,
SARS1, SEC11A, SEC11C, SEC61B, SEC61G, SOX11, SPCS1, SPCS2, SPCS3, SRP14, SRP19, SRP54, SRP68, SRP72, SRP9, SRPRA, SRPRB, SSR1, SSR2, SSR3, SSR4, TARS1, TNIP1, TRAM1, TSFM,
TUFM, UBA52, WARS1, YARS2

Link: http://amigo.geneontology.org/amigo/term/GO:0006412
